# Sirolimus

Organism: Homo sapiens
Source: DSigDB
Evidence: kinase inhibitor profiling, FDA panel

Targets (1):
- MTOR (mechanistic target of rapamycin kinase): 4.0% of control activity at 10uM; -17.0% of control activity at 1uM
